Organism: Homo sapiens
Source: KEA3, KinomeScan library
Content: kinases bound by a drug in KINOMEscan assays

Kinases bound (9):
- MAPK10 (mitogen-activated protein kinase 10)
- FGFR4 (fibroblast growth factor receptor 4)
- MK09
- HIPK3 (homeodomain interacting protein kinase 3)
- MYO3A (myosin IIIA)
- MK13
- PTK6 (protein tyrosine kinase 6)
- PGFRB
- KC1G1

Set: JNK-IN-5A
